# Breast_Wood10_71genes_CellCyle

Organism: Homo sapiens
Source: GeneSigDB
Tissue: Breast
Study organism: Human
Platform: Affymetrix array (custom)
Source paper: PMID 20103679, ST3-A1

Supplementary Table 3A: All significantly altered genes related to cell cycle (by KEGG pathway analysis) at fold-change > 1.2 vs control (n=53/89; z-score = 5.27).

Genes (53):
BUB3, CDKN1B, PCNA, CCNE2, CDC16, BUB1B, CCNE1, CDC25C, MCM6, CDC14B, ANAPC4, SMAD2, CCNB2, CCNA1, SMAD4, MCM4, FZR1, CCNB1, CDK1, CDK7, CDK6, MDM2, CCND1, CHEK1, MAD2L2,
E2F1, CDKN2A, ORC3, PRKDC, ATM, CDKN1C, CDC6, E2F3, ORC4, CCNB3, CDC45, CDK4, ANAPC11, CDC20, BUB1, PTTG1, MAD2L1, SFN, SKP2, SKP1, CREBBP, MCM3, ATR, YWHAB, MAD1L1,
CCND3, RBL1, CDKN2B
